Organism: Rattus norvegicus
Source: Gene Ontology annotations
Aspect: molecular function
Evidence codes: IBA biological aspect of ancestor; IDA direct assay; IEA electronic annotation; IPI physical interaction; ISO sequence orthology; ISS sequence or structural similarity

Genes annotated directly (9):
- Tesk1 (testis associated actin remodelling kinase 1): enables, IDA (has input Taok1) PMID:18216281
- Inka1 (inka box actin regulator 1): enables, IEA; IBA; ISO
- Atad3a (ATPase family, AAA domain containing 3A): enables, ISS; IEA; ISO
- Inka2 (inka box actin regulator 2): enables, IEA
- Prex1 (phosphatidylinositol-3,4,5-trisphosphate-dependent Rac exchange factor 1): enables, IBA
- Ppp5c (protein phosphatase 5, catalytic subunit): enables, IDA (part of negative regulation of MAPK cascade) PMID:20674765
- Wnk1 (WNK lysine deficient protein kinase 1): enables, IDA PMID:15081430
- Akt1: enables, IPI with Gsk3a (occurs in myotube; part of insulin receptor signaling pathway) PMID:8524413; IPI with Gsk3b (occurs in myotube) PMID:8524413
- Gstp1 (glutathione S-transferase pi 1): enables, ISS; ISO

Genes annotated directly: enables, IEA; ISO (8):
Htra2, Lrp6, Macroh2a1, Ppef2, Rasip1, Rptor, Spred2, Trib3

Genes annotated directly: enables, ISO (10):
- Akt1s1 (AKT1 substrate 1)
- Cib1 (calcium and integrin binding 1)
- Cit
- Deptor (DEP domain containing MTOR-interacting protein)
- Hspa5 (heat shock protein family A (Hsp70) member 5)
- Prkar1a (protein kinase cAMP-dependent type I regulatory subunit alpha)
- Prkch (protein kinase C, eta)
- Rack1 (receptor for activated C kinase 1)
- Spred1 (sprouty-related, EVH1 domain containing 1)
- Spry2 (sprouty RTK signaling antagonist 2)

Further genes annotated to more specific terms (28):
Camk2n2, Pkig, Cdkn2c, Kat2b, Cdkn1b, LOC134479283, Cdkn2a, Ywhae, Rab13, Prkar1b, Hspb1, Pkia, Prkar2a, Prkar2b, Casp3, Cdkn1c, Prkag2, Cdkn2b, Cdkn1a, Ncs1, Hexim2, Pkib, Ankrd42, Pja2, Inca1,
Camk2n1, Cdkn2d, Hexim1

GO term: protein serine/threonine kinase inhibitor activity
Binds to and stops, prevents or reduces the activity of a protein serine/threonine kinase.
Identifier: GO:0030291
Parent terms: is a protein kinase inhibitor activity
Child terms with annotated genes: cyclin-dependent protein serine/threonine kinase inhibitor activity (13); cAMP-dependent protein kinase inhibitor activity (11); protein kinase C inhibitor activity (2); calcium-dependent protein kinase inhibitor activity (4)
